Organism: Drosophila melanogaster
Source: FlyEnrichr library GO Biological Process GeneRIF Predicted zscore
Set type: genes predicted for the term from their co-expression with genes already linked to it

Genes (48):
- 18w (18 wheeler)
- Acn (Acinus)
- B-H1 (BarH1)
- bou (boudin)
- bowl (brother of odd with entrails limited)
- ci (cubitus interruptus)
- CtBP (C-terminal Binding Protein)
- Dcp-1 (Death caspase-1)
- Delta (delta)
- Dlish (Dachs ligand with SH3s)
- dlp (dally-like)
- drl (derailed)
- E(spl)m7-HLH (Enhancer of split m7, helix-loop-helix)
- ec (echinus)
- ed (echinoid)
- emc (extra macrochaetae)
- exd (extradenticle)
- Fas3 (Fasciclin 3)
- fj (four-jointed)
- fz (frizzled)
- fz2 (frizzled 2)
- grh (grainy head)
- hbs (hibris)
- hh (hedgehog)
- HnRNP-K (Heterogeneous nuclear ribonucleoprotein K)
- Inx2 (Innexin 2)
- Inx3 (Innexin 3)
- jing (jing)
- Lac (Lachesin)
- mav (maverick)
- N (Notch)
- nkd (naked cuticle)
- noc (no ocelli)
- numb (numb)
- ogre (optic ganglion reduced)
- PlexB (Plexin B)
- pon (partner of numb)
- Psi (P-element somatic inhibitor)
- rump (rumpelstiltskin)
- S (Star)
- shg (shotgun)
- sinu (sinuous)
- TBPH (TAR DNA-binding protein-43 homolog)
- Tollo (tollo)
- trn (tartan)
- Utx (Utx histone demethylase)
- wg (wingless)
- Wnt5 (Wnt oncogene analog 5)

Set: photoreceptor cell fate specification (GO:0043704)
